Organism: Homo sapiens
Source: Orphanet rare diseases and associated genes

Associated genes (2):
- SUN5 (Sad1 and UNC84 domain containing 5): disease-causing germline mutation(s), PMID:27640305
- PMFBP1 (polyamine modulated factor 1 binding protein 1): disease-causing germline mutation(s), PMID:30032984

Disease: Male infertility due to acephalic spermatozoa
Identifier: ORPHA:529970
Parent terms: is a Male infertility with teratozoospermia due to single gene mutation
